Organism: Homo sapiens
Source: Enrichr library Rare Diseases AutoRIF ARCHS4 Predictions
Set type: genes associated with a disease
Resource: https://amp.pharm.mssm.edu/geneshot/

Genes (200):
ABCD1, ACSL1, ADAM8, ADGRE2, ADGRE5, ADORA2A, AMPD3, ANXA11, AOAH, AP5B1, APOBR, APOL6, AQP9, ARAP1, ARHGAP27, ARHGAP30, ARHGEF11, ARHGEF2, ARRB2, BCL3, CASP5, CCR1, CCR5, CD274, CD4,
CD40, CD53, CD68, CEBPB, CHMP4B, CHST15, CMTR1, CSF2RB, CSK, CTSH, CTSS, CTSZ, CYBA, CYTH1, CYTH4, DHX58, DTX3L, EFHD2, EHBP1L1, EHD1, ELF4, ELL, EMILIN2, FCGRT, FMNL1,
FURIN, GAA, GAK, GBP2, GMIP, GNAI2, GPR84, GPSM3, GRAMD1A, GRINA, GRK2, GRN, HCK, HCLS1, HELZ2, HLA-A, HLA-B, HLA-DRB1, HLA-E, ICAM1, IFI30, IFIH1, IFIT3, IFNGR2, IL10RA,
IL1RN, IL4R, IL6R, IRF1, IRF5, IRF7, IRF9, ISY1-RAB43, ITGAX, KHNYN, KLF13, LAMP1, LAP3, LAPTM5, LCP1, LGALS9, LILRB1, LILRB2, LILRB3, LILRB4, LITAF, LRP10, LSP1, LYN, MAN2B1,
MAPKAPK2, MGAT1, MOB3C, MPEG1, MSC, MVP, MX2, MYD88, MYO1G, MYO9B, NADK, NCF1, NCF1B, NCF1C, NCF2, NCKAP1L, NFKB1, NFKB2, NFKBIE, NINJ1, NLRC5, NOD2, NUCB1, OAS1, OAS2,
OASL, OGFR, OSCAR, PARP10, PARP12, PARP14, PFKFB3, PIK3AP1, PIK3R5, PILRA, PIM3, PLAUR, PLEKHM2, PLEKHO1, PLEKHO2, PPM1M, PPP1R18, PRKCD, PSAP, PTK2B, PTPN1, PTPN6, RAB35, RAPGEF1, RASSF5,
RELB, RHOG, RIN3, RNF19B, RPS6KA1, SBNO2, SECTM1, SH3BP1, SIGLEC1, SIGLEC9, SIRPA, SLAMF7, SLC15A3, SLC2A6, SLC43A2, SMAP2, SPI1, SQOR, STAT6, STK40, STX11, STXBP2, SUN2, TAP1, TCIRG1,
TEP1, TFEB, TGFB1, TGOLN2, THEMIS2, TICAM1, TLR2, TLR8, TMBIM1, TMEM127, TNFAIP2, TNFRSF14, TNFRSF1B, TNIP1, TOM1, TRAF1, TRIM25, TYK2, TYMP, UNC93B1, VASP, WAS, WIPF1, ZC3H12A, ZNFX1

Set: Rubella
